Structure: vulB2 anterior
Species: Caenorhabditis elegans
Database: Alliance of Genome Resources curated wild-type expression
Description: Hermaphrodite vulva
Identifier: WBbt:0004480
Parent terms: is a vulB2

Genes expressed here (1):
- nhr-57 (Nuclear hormone receptor family member nhr-57): (Nematoda Life Stage, in situ reporter) PMID:31126994
